# CTDSP2

Organism: Homo sapiens
Source: miEAA, NPInter mature

microRNAs (19):
- hsa-miR-101-3p
- hsa-miR-106b-3p
- hsa-miR-181a-3p
- hsa-miR-181b-5p
- hsa-miR-181c-3p
- hsa-miR-181d-5p
- hsa-miR-191-3p
- hsa-miR-1911-3p
- hsa-miR-3123
- hsa-miR-3133
- hsa-miR-3152-3p
- hsa-miR-4311
- hsa-miR-493-5p
- hsa-miR-532-3p
- hsa-miR-589-3p
- hsa-miR-590-3p
- hsa-miR-603
- hsa-miR-615-3p
- hsa-miR-664a-3p
